Transcription factor: ZNF264 (zinc finger protein 264) (part 1 of 2)
Species: Homo sapiens
Database: TFLink, small- and large-scale evidence

Targets (4342):
GMPS, NDST1, PLA2G3, ATP8B4, GLMP, ARHGEF7, POLG, NDUFA7, MCCC2, TANGO2, CPD, METTL6, GMPR, ETV2, ZNF268, BLCAP, SESN1, TRAF3IP2, DDX11, SLC44A4, PTPRG, KIF1B, BMERB1, SH3BP1, MIOS,
PPIE, ARMC5, QSER1, ZEB1, MSRB1, CTDNEP1, RLIG1, JPT2, DNTTIP1, MAP1LC3B, PDE8B, NLGN3, GTF2H2C, SLFN5, ENO1, ZMPSTE24, CNOT10, JOSD1, HNRNPUL1, MORN1, ZNF750, SSBP1, NDUFS4, NEK10, CITED2,
SIK3, MAP7D3, TCN2, KLHL22, SMAD1, C2CD2L, ENO2, C2CD5, DAXX, SLC6A16, RGMB, POFUT2, GNG4, PDIA5, VAV1, PTTG1IP, SAMD10, SECISBP2, C20orf144, SSR1, TINF2, DST, NR2C2, SART1, SMAD9,
PLCXD3, RPS6KA6, SLC66A1, HSPBAP1, VCF1, ZNF678, NAP1L1, PPP1R3B, CDH12, BAG1, ZNF184, NTHL1, MTHFD1, DUSP10, KMT2B, PDXK, RRP1, STAT2, PTPN2, ZHX3, ZSCAN9, BCKDHA, PIGC, MAP3K14, DROSHA,
CFB, DMTN, HDAC9, TMEM44, SBF2, ANTXR2, DNAJC18, YWHAQ, GSN, FOXJ3, AGAP2, SEC23IP, PLCB1, TOP3B, NUP107, ROR1, ANO6, NRBP1, PCBP3, H1-4, IBTK, MDM4, LRRC37B, CYP20A1, ZFR,
WDHD1, DLL3, LDLRAD4, MGAT4C, EID2B, S1PR5, RAPGEF4, PDGFC, PYROXD1, RBPJ, KHDRBS3, SDCCAG8, DTD1, RNF146, PLCXD2, THOC5, RAB11FIP3, FBXO25, DDI2, LAT, NR2C1, PCLAF, GABRE, EXO1, ANLN,
MKKS, SDCBP, SYT12, RUNX3, RAB13, MYNN, RUBCN, CXorf58, DEPDC4, ADAMTS17, EAF1, HNRNPU, EYA3, FBL, TMBIM1, CDRT4, SERP1, ABI1, SLC38A9, RRP15, LGALS2, DLX6, ARL5B, USP20, MGAT4A,
EPS8, AP4B1, KCNQ2, SYT4, HINT2, ZNF527, MMP11, GRB14, CKAP5, U2AF1L4, DSC2, ACP1, TRIM28, CDK16, RPS4X, HIC1, TARBP1, CSPG5, DIXDC1, P4HA3, C2CD4B, CCDC97, ANKRD36, TTC3, SUPV3L1,
STAT1, IARS1, SET, FAM86B1, WNT5A, GSTA2, NEK3, USE1, NEURL4, ATP6V0A2, C14orf132, DUSP9, NHSL2, VAV3, FNIP1, CRYM, NRN1L, FGF8, PTGER4, CCNL1, CSNK1G2, STAP2, PCNX2, NUDCD3, ZNF461,
SLC5A11, NHLRC4, DCK, PUM3, DLGAP3, COL26A1, MGLL, TLX1, NCOA7, RANBP17, PGRMC2, ACO2, DOCK1, TRAV13-2, CHSY3, SH3BGRL, ACOT7, LRIG2, ZNF585A, ARHGEF9, BBOF1, ARHGAP26, LRRC49, GSTZ1, NEO1,
GLCE, ZNF117, P2RY2, RAB3IL1, ZC3H13, NT5E, VAT1L, COPG1, EMILIN3, MBP, TAOK1, GLB1L3, OR7A10, ATRNL1, MEX3C, RNF6, ENPP2, S1PR1, CACNA2D4, LZIC, TP53BP2, ACAT1, MT-ND1, UTP18, ARHGAP4,
TOR1B, EXOG, MYOF, HTR3D, CSNK2A1, GLS2, MATR3, CHMP6, PIGA, HINT1, NASP, SPAM1, RTKN2, PRKAR2A, GEMIN5, SATB2, CNTNAP2, OR2B3, UFC1, PTEN, FRAS1, CDC16, CSAD, NSUN6, CAGE1,
NPY1R, DLC1, MTIF3, DHX30, DNM3, SHANK2, COL9A3, ICAM2, STX8, NKIRAS1, CLPS, ECT2L, UQCRH, SPIRE1, DTNBP1, ROPN1L, ZNF343, SGO2, MMAB, RIN3, RBM4B, RIMS3, ATP13A4, TUFM, CLEC4E,
FBXL4, RPL17, OR51H1, MAP3K19, MB21D2, AHCYL1, ANXA11, MKNK1, ZNF789, NSD1, MEF2D, MACF1, SLC12A6, MTR, LHX1, SAFB, SLC50A1, CEP250, SAMD11, FMC1, CCDC85C, COX6B1, FTCD, FADS3, NPTX1,
TESMIN, AKIRIN2, CYP4F3, CHD8, APOH, ANAPC5, EFHB, PRKCZ, ZNF517, BRWD3, ACIN1, FBXL14, FAM184A, SNX33, CARMIL1, TMEM183A, SBNO2, C8G, STUM, CCR1, LIMD1, THAP10, ZNF879, TRMT2A, ADPRM,
PLAC1, C2orf92, FOXN3, C1QTNF4, SLC25A23, PXYLP1, BRAF, PUM2, ACTN4, CLTC, FZD1, KBTBD4, PRPF40B, DCXR, REPS1, PCYT2, MRPL58, BRCA1, COCH, RCHY1, KRT6A, PABPC4L, CAPZA2, ZNF837, USP8,
SULT1C2, TOM1L2, ZNF570, CXCR4, NCAPD3, IL23A, PLEKHG2, OSBPL8, CIRSR, ZNF280C, SPATA13, NHLRC2, ULK4, HEXA, FBXL5, PES1, DRC2, SARM1, WDR1, STOML2, MRPS16, ARFIP1, PNLIPRP2, ABCA3, B3GNT5,
ZBTB39, DONSON, TBCD, PHYH, PPP1R10, RET, ICA1L, C20orf141, RESF1, SPAG4, FER, TMPRSS11D, SLC26A6, EXOSC10, C1orf198, NFIX, CCDC30, CLIP1, RBBP6, ZNF821, MYEOV, BRWD1, FBXO31, JAGN1, CXCL6,
PP2D1, EXOC3, ZNF792, ZCCHC7, SYNJ1, DENND1A, RNF2, RAD52, SPMIP6, RMDN3, ARL13A, EXOSC4, ZNF608, TGIF1, BAHCC1, NEK4, HTR7, ZNF672, MAPKAPK3, C19orf53, ELF4, DDIT4, TMED10, ARL3, H2BC4,
ASB7, TTC7B, ZNF404, UBE2H, TACC2, CCDC180, SIL1, SYDE2, DLEU1, TBX18, UBA5, CPNE8, RPL22L1, PCMTD2, KRABD3, AMDHD1, ZNF573, GBP1, FRG1, FOXP1, RHBDD3, KIAA0586, MAD2L1BP, TAFA2, CLDN12,
ABCB7, MAP3K3, DHX32, NDUFB7, GABBR2, AADAT, SYNGR3, GPAM, MFNG, DNAJA4, IL3, ZNF875, ATAT1, DDX23, CLK1, TMEM74, TMEM260, PRSS37, ECE1, USP37, ANKS1B, EGLN3, MTF2, PNISR, VKORC1,
CHPT1, DPY19L1, YWHAB, TRIM31, CIC, WDR25, CYP27A1, CFAP119, PKIB, MAP1B, COX14, RP9, TXN2, SLC35F3, POT1, DLST, CFAP74, ACVR1B, CFAP298, TAF7, CCT6B, WDFY1, BRPF3, STX18, MFGE8,
KRTAP12-2, TRAPPC13, ARRDC3, BOD1, TMED7, PIMREG, OR10H4, PSG4, SYCP2L, ZNF860, TMEM11, LAX1, HDAC10, MRPL52, CWF19L1, SCYL2, PRKCH, DSG4, GYS2, WNK2, KCTD1, ERBIN, TIFAB, LAMA4, SSBP2,
PPP2R2A, GTF2F2, ATXN2L, KLRC1, GSTM2, TTYH2, CRISPLD1, BUB3, ATG9A, RNF151, GPX3, EPHB4, GTF2F1, CEP95, PEPD, NUP43, DKKL1, CNOT8, ESYT1, FZD8, PTPN13, AK8, KLHL17, TBL3, ANKRD65,
EBI3, CSGALNACT1, NINL, FOSB, CDC42BPA, PGAP2, RPP14, MUTYH, RNASET2, MTHFR, TRIM26, NRP1, TMEM132A, IFT54, TTC33, AACS, LTA4H, MRPS23, FGFR1, TNIK, SLC24A1, EXOC8, SETX, GABBR1, MSI2,
CCDC88C, SREK1, ASAP3, CNN2, LNPEP, ARL6IP1, RETREG3, HEXB, SLC25A3, SCN8A, TRIP11, RSPO2, FAM185A, TEX11, SULF1, HTD2, BMP5, WDR47, FICD, ADARB2, PCDHGC5, IK, TAX1BP1, PEF1, MCM3,
RTEL1, ALKBH6, TGFBR3, CCDC160, SLC46A1, KCTD8, FLG, RGS12, SLC2A11, EIF3H, KHDC1, PSMD9, FAF1, DIP2C-AS1, RASGRP3, MAPK13, COQ8A, PRPF18, SCO1, RAB6B, MRFAP1L1, HEATR6, TMBIM6, POLR2B, ITGB3BP,
TMEM176A, NFKBIA, CACNA1A, MRPS31, DNAJC27, TCEA2, NID2, ENSA, EHMT2, DPH1, TRAPPC2B, MED8, THUMPD1, WDFY2, MYBPC1, STIL, SULT6B1, FPR1, TCP11L2, OSER1, DUSP12, ANKRD6, TMEM272, CHRNB1, CEP120,
DOCK9, POLR3G, ANKHD1, UNC5CL, PAN2, SHLD3, PPEF1, GLOD4, MYO15B, PTCHD3, NRSN2, LRIG3, DTL, VPS33B, LTBP1, FGFBP3, ANKRD7, ACAD8, RELN, PCDHAC1, NOS3, HS3ST2, TREML2, AICDA, CABLES1,
CYB5R1, ZNF384, ZNF230, DIS3L, RPS6KA5, B3GAT3, CHRNA4, SLC16A3, CCDC40, PITX1, ITGB1BP2, FBXO27, EPOR, SCARB1, PRPF40A, CCDC117, POMC, PTPN4, BMAL2, MGAT1, PPP4R3B, KLLN, LAMB1, OR1G1, POLR3GL,
ARF1, SFXN5, TRIM35, DMRTA2, SLC35G1, KRT3, CPEB4, DUSP6, EIF2B3, SMG6, GAS2, TSC1, ACAD10, RFPL3S, FLYWCH2, TNNI3K, DCTPP1, SMARCC1, MANSC4, DVL2, CDK6, SYT2, ANXA2, AKAP13, MXI1,
RPRD1B, ZRANB2, ZNF581, ADAR, HEMK2, SGCA, ZNF726, ZNF233, KRT8, AFF1, ARHGEF39, SMTN, ZNF684, KCTD18, BACE2, TMC6, CLIP4, LPP, TMEM52B, SON, DRC12, IQCH, PPWD1, IGFBP7, PPFIA1,
RARG, CORO1C, RHPN2, GTPBP10, EFTUD2, XPO1, TBXAS1, MAPRE2, CENPX, ATP8B1, KLHL32, CANX, PPL, ZNF569, BRD4, RNF38, KRT24, ZNF790, CITED1, EML1, NUAK1, TNNC2, GPD1L, AKAP14, CCDC47,
BAP1, IL32, ERI3, TRIP4, TRAPPC5, SPAG17, TKT, ZNF213, RNPS1, KLHL20, NDUFAF3, CCT6A, NPEPPS, FSD1, PRC1, VCAM1, FBXL7, SKA2, PSAT1, GNLY, CAP2, USP7, DCLK2, SLC6A12, KCNH3,
SF3A3, ABCB10, ATP5F1C, SNX2, STON2, CA13, CSNK2B, C2, MRPS12, CD72, NUTM1, TXNDC15, KBTBD13, FAM107B, GNAL, FKBP10, SNAP47, XYLT2, MASTL, PPFIA3, SLC1A2, KDELR1, NBPF1, EHMT1, MTMR14,
BMS1, FAM32A, TMEM91, ABCA8, HHLA2, ZNF891, RBM4, ATP5PF, MRPS18B, ACOT9, MSH5, PRR4, ARHGAP12, TENT5D, SNX13, TSR3, PPP1R9A, SRCIN1, DYNC2I1, ASNSD1, ADAM2, RICTOR, DEPDC5, ZNF286A, HOXD3,
SCYL3, ZNF500, MPZL1, WDR31, FERMT2, CYB5D2, RPL27, MGRN1, ALOX12B, TUT7, SUCO, CFAP299, MDP1, DAP3, NEMF, GALNT11, SLC8A1, SPPL2B, PROCR, ZC3H18, COL12A1, MMP23B, CRACR2B, MPC2, SYNCRIP,
RPRML, PAX9, METTL21A, NEB, ZC3H11A, ACTL6B, YBX3, LYST, ATXN2, PHF12, ZDHHC1, PTP4A1, ATG10, ERLIN1, MRPL34, PCDHA12, TRIO, CLIC1, MTRF1L, ABLIM3, ARHGDIG, FLAD1, SHMT1, IDS, IGLV3-22,
DPY19L2, PHTF1, SIN3A, ZNF134, PUS1, DGAT1, KCNIP2, COL4A5, ABCG4, AATF, TRIML1, HK1, TMTC4, CRY1, AP3D1, ARPP19, MUC5B, TMEM94, MRPL18, CRIP3, PPP1R8, CETN3, WDR36, PLSCR1, RPL35A,
CPLX2, GADD45A, CDH22, GSG1L, DNASE2, RSKR, GRIK1, PTPN1, IL6, GABARAP, SAPCD2, H2AC20, MCM3AP, CSNK1E, TOMM22, MAP1LC3C, PSMA1, CCK, MYH15, NPDC1, EP300, FAM222B, VOPP1, ZC3HC1, ZBED8L,
FBXW7, SLC60A2, PI4KB, CCDC174, PARP2, FAH, MNMIP1, ABCB8, FKBP14, RFX5, MED14, SHC1, MUC3A, MGARP, CTPS1, DUSP18, HOXB8, CC2D1B, TAF1, PNKD, PHB2, EXOSC8, RRAS2, TECTB, TMPRSS15,
ENY2, EIF2A, TBCB, FBXO17, TMEM41A, MGMT, RWDD4, CDC42SE2, EDC3, PREP, PRB3, PFDN1, EYS, TSSC4, NOX5, SLC25A40, GALT, RPL5, FLVCR1, YME1L1, KIFBP, DYNLT4, TTC31, ADIPOR1, DERL3,
GINS3, UACA, IER2, DDX46, TERF1, MGAT3, CREM, RPL39, PAFAH1B1, MITD1, LSM10, MTARC1, DNAJB6, TOR4A, ANKRD24, RPS6KC1, TIMM50, C1orf35, MOK, CSNK1G1, TRAF3, EPM2A, GAPDHS, ZNF740, MTERF4,
FGFR2, CREBZF, BICRAL, SNRPD3, MTRFR, KCNK9, AKR7A2, PALS1, ZNF492, CDKL5, EIF4A1, CNTRL, C1QTNF3, TBC1D9, CAPNS1, SERF2, NPTN, EPHX4, GRAMD2A, EFCAB7, VMP1, SLC35A1, SPINK5, AGBL5, NCOA2,
ANKFN1, PGBDF, ZBTB48, HSPA12A, GIPC2, CLSTN1, SMIM10L1, ANKRD34C, MEX3A, OAT, RBBP5, SUPT3H, ATG5, COQ10B, RBMS1, C9orf78, CTSA, TNFRSF14, SAC3D1, CPT2, MINDY3, GOLGA1, RYR2, VTN, GTSF1,
TMEM87A, KIZ, COPS7B, MAP3K11, SOX5, PHF23, IL21R, FBXW8, GFUS, PAEP, RBL1, CDC20, CCDC190, HOMER1, TRPV2, DNAJB14, RPS15A, UBE2O, GPR137B, JOSD2, SCAPER, CCNG2, WDR86, BTBD19, NFASC,
BIN1, AKAP12, DMTF1, RNF4, THAP6, SMARCD3, HAVCR2, ADAM11, SSH1, VCAN, BTG2, STARD3, BBS7, CAV2, SNRPD1, RTN4RL1, TDG, UBE2D1, TCTN1, SEC61A1, ACYP2, TMEM259, ATP5MC3, SLC2A1, PCGF2,
STEAP1, ZNHIT6, STX16-NPEPL1, CEP76, PMAIP1, NR3C1, ZNF219, RETREG2, RPS16, HGSNAT, NUP205, CRADD, RDH5, TAF5L, RCC2, SUGT1, CMIP, CDIPT, COQ6, NMD3, RNF43, CCND2, CPNE1, TM2D2, HOOK2,
POLR1A, WDR64, GRIK4, DLG3, ZNF217, FAHD2A, ZNF26, RSBN1, SEZ6, MBTPS2, U2AF2, RHBDF1, ENKUR, UCK2, CP, PODNL1, LILRB2, TES, KIAA0319, HBP1, RBM17, LRRC41, TMEM132B, ARR3, CTNNA1,
BPNT1, ORC5, LTB4R2, DNAJC22, CEP170, ARPP21, CCDC13, PALB2, STYXL1, EFNB3, PRELID2, TINAGL1, YTHDF3, ZNF709, JUN, RETSAT, AP3M2, TENT4A, ISCU, PSMD1, NSG1, GABRR1, QTGAL, WASHC5, NAE1,
WDR62, FOXQ1, CYB5R3, SLC30A5, BACH1, NCOR1, URB2, FCHO1, BTRC, HCFC1, CNTN2, ADAMTS6, MYL6, ACACB, FNTB, MAN2C1, RNF121, NT5C3A, AMBRA1, COX6A1, IFI27, REEP6, FAS, TRAIP, ZNF138,
RFC4, CDKL3, TASOR2, GRN, NDUFV3, NHS, RCC1, AGPAT1, BLMH, RRP1B, CAPRIN2, LIN7C, NPW, SOX18, NCKAP1L, HIVEP1, ZNF620, PON3, GREB1L, BRPF1, PARP16, AURKAIP1, ENTPD6, TMEM200A, KLHL28,
SMCO4, ZDHHC17, BTN3A1, SCRN2, ARHGEF10, ZC2HC1A, METTL2A, CASTOR3P, MARK3, SGMS1, HAGHL, LHFPL2, EVI5, YBEY, SSPN, DNAJC6, LEO1, PCMT1, FAM120C, SLC38A11, MAL2, FDXR, POLB, KHNYN, BEST3,
TBC1D19, MTFR1, BTBD10, RABEP1, POU6F1, GRB2, HTR5A, LARP6, FANCD2, HPCAL1, COX5B, ZC3H10, USP43, ALOX12, OLA1, STIM2, RNF145, ZNF613, NFX1, P2RX6, DCPH1, CELA2B, PRKAG1, ATP2B3, FCHO2,
ZNF143, TSPAN14, NPR2, ABCG1, DNAI7, ZNF37A, ING1, TNPO1, MYO1D, LOXHD1, ZBTB45, TMCO6, PDE6A, ARHGEF28, SLX4IP, KRT18, C1QTNF12, NUP50, GAPDH, PLCG1, EML2, DNAAF9, METTL1, VPS54, DISP1,
TPX2, KAT6A, TRIM36, WWC2, C21orf58, TMPRSS11A, ERCC5, SNRPA, SRCAP, ZBTB35, ARHGAP24, STOX2, CCDC28B, SH3KBP1, DBF4, ATF7, ATXN7L1, TEX13D, TRPT1, UBE2G1, TADA3, FGF18, SCUBE2, HSD17B7, SS18L1,
MCM7, CHD2, CDNF, KCNK17, RUNDC3B, FBF1, PLEKHF1, CYP11A1, MARCHF5, ZNF275, CASZ1, PLOD3, SGK2, BARX1, MKRN2, INPP4B, GHR, P4HA1, BLTP3B, DDX60L, RNASE11, CRTC2, TRIM27, SRPK2, CLSPN,
DHRS7, MSTO1, NUDT21, CELSR3, IFT56, PPP6R3, COPS3, EVA1A, FGD4, ZNF17, GEMIN4, ATP10B, HAUS4, CCDC149, EDARADD, TLNRD1, OTUB2, MAK, COX20, PTPN12, CNPPD1, TAPT1, CPSF3, R3HDM1, COG5,
ZNF451, WASHC4, IFNAR1, ZFP69B, HSD17B3, CLNS1A, ZNF771, GSK3A, PARP6, ARHGEF37, SERGEF, RHCG, PPOX, AP2S1, SYNJ2, PLD2, TMEM219, MARCHF2, ZNF664, RNASEK, IFI6, PIH1D2, NFATC3, KATNA1, FKSG49,
SETMAR, SLC38A1, IPO4, FOXB1, CACNB3, RAB11FIP1, INTS12, PDS5A, ZNF10, BTBD3, IGFBP5, BCLAF1, BDKRB2, SH3RF2, RCOR3, DNAH1, MCRIP2, NUP155, IGLV3-16, MBLAC1, RAB9A, GTPBP3, NRF1, MCM2, SPRING,
RARRES1, SRGAP3, PPP2R3C, JPH4, CCDC27, PRB2, PRDM16, NECAP1, PCGF6, SYPL1, GNAQ, TECPR2, MSMP, FAM229B, SVOP, MEIOC, TGFB3, ZBTB34, DPH5, ILDR2, GPR101, XPNPEP1, SUPT4H1, PPIP5K2, RAB36,
RCOR1, CSRP1, SLC44A3, PEX26, EPHA2, ACAN, EWSR1, CSRP2, PPM1J, SFTPC, UBR4, NPAS1, HOXB3, LRP3, ABCD3, SREBF2, HNRNPL, NFATC4, CCKAR, COL28A1, RPL26L1, C1orf21, RAB39B, TGFBI, IFT52,
B4GALT7, KMT2A, ARHGAP25, R3HDM2, SLC35B3, POMP, ATP6V1F, CPEB3, LPO, ATP11A, CCDC57, INPP5B, IVNS1ABP, GRIN1, DRG2, MYO15A, KMT2D, HNRNPC, MATCAP1, GTF3C4, PFAS, BGN, TLL2, PHAX, SELENOK,
POLD4, TLCD3A, HPX, CTSZ, GNPTAB, RPL18, CLHC1, INAVA, KCNA2, INTS13, PMS1, WDR87, OR1E1, EPHA1, TCF3, BCL9, OR4C5, SGTB, FAM167B, RDH16, ERCC4, RAD50, BLVRB, IRGQ, HOXB5,
ENOSF1, KLRK1, CNPY2, VARS2, MECOM, NECAB3, MFSD1, SCPEP1, BRDT, RBMX, ECHDC1, CCR10, ZZEF1, GRM4, LSG1, AGAP3, MPZL2, TAF9, TRIM11, DQX1, SLC19A2, CEBPG, CCDC6, TSPAN10, DMRT2,
SPATS2, KDM5C, PARVA, YTHDF2, R3HDML, ACTB, GREB1, DRC5, RHOBTB3, OSBPL5, SEC16B, ATP23, ATP6V1G2, HNF1A, RND1, MTMR11, CEP83, GRK4, FMO4, RPL34, DIAPH3, ALG8, P3H3, BYSL, DNAJB2,
MYLK, SLC44A2, PFKM, GPN1, TRAM2, AP1S3, TMEM145, C9orf85, ALKBH7, TBC1D31, IRF1, CDH23, OR11L1, ALDOA, DYNC1H1, USP4, MON2, LCTL, GPATCH11, AKAP6, PKN3, SLC7A9, NUF2, ITGB4, NIM1K,
EXOC2, RARA, LAMA3, CDC14A, RIT1, ADAMTSL4, BRF2, BBS1, SLC39A6, C19orf12, CMC1, RPUSD3, SNX31, SMURF1, TDRD12, MDM2, TOGARAM1, ANO4, ABCA4, TEKT3, DACH1, NHSL1, DNAJC11, ELFN1, BPTF,
PPARGC1A, DLG5, MARCHF10, TNPO2, SLC33A2, SMARCE1, ZNF140, PRPSAP2, TBC1D10B, PREX1, ANKRD12, HOXC9, CORT, METTL3, MEIS1, GCA, VASP, INO80C, LRRC4, RPL37, UBA52, TTC27, CORO2B, MRO, OR8B8,
SOX13, EPHA8, SRPRB, GOLGA3, CYB561D1, TENT5A, TARS1, RNF225, ITGA7, NFU1, ATP7B, DIABLO, CYBRD1, SLC9A6, RMDN1, COPS4, MARF1, ARHGEF3, THAP7, STAG3, IGHV7-4-1, PNPLA3, TRIT1, ZPLD1, IQCE,
C1orf87, ZNF529, GOLPH3, ANXA2R, MIER1, BEST4, FBXW11, KCNK1, PKN1, DCPS, SH2D3C, IFI30, UBE2L6, H3-3A, STAT6, C8orf33, C19orf47, TMED3, FSAF1, TSC22D1, MICALL1, AHCY, RHBDD2, TRIM23, SPSB1,
DNMT1, MSL2, PDK4, FH, ZSCAN32, NAA38, SLCO1B3, LYPLAL1, LARS2, MRPL32, SEM1, MYCBP2, FRMPD2, SMC3, NKIRAS2, FAM181A, MORN5, PKP4, CBY2, SCGB2B2, PRSS16, FIRRM, SPEF2, ULK3, PKHD1,
ST6GALNAC2, CYP2R1, FAM114A1, NPHS1, DDX3X, GRIPAP1, GK5, MYL12A, ERAP1, BAZ2A, GAPT, NXN, PFN2, VSNL1, EMG1, OVCA2, ITIH4, SLC25A10, RPUSD2, CEP162, TTC23L, NSUN7, COL16A1, CKS1B, TUT4,
CEP72, LAS1L, OSBP, RFTN1, GLIS1, ACTR10, FBLN1, ASH1L, ASDURF, CDKL1, RGMA, DYNC2H1, RPL36A, MXRA7, RPS8, SRC, USO1, NEK8, APEX1, EDEM3, DEFB121, WDR70, NFRKB, BBS9, PLGRKT,
JMJD4, FBLIM1, SNAP29, TRPC4AP, MPHOSPH9, IPO5, FAM53A, MED24, ANO8, BET1, DYNC2I2, YPEL3, RAPGEF6, NIT1, CAND2, ANKZF1, FUBP1, DCTN5, PTTG1, KISS1, TMEM38B, HOATZ, MAPKAPK5, GPR19, PRPF6,
ETV5, TCP1, ZNF616, AK9, DENND2A, LRRC1, AGPS, ENTREP1, MED21, TRIP6, LMO7, FRMD4A, EPCIP, PHKA2, MT-ND6, TMEM233, THBS1, ABCB9, SCNN1B, ETFA, TJP2, TMEM267, CD36, MARS1, RANGRF,
PIK3R3, IL4R, TTPAL, MAP4K3, HACD4, ZNF649, RHOBTB2, SOD1, NOL4, STK11IP, SLC13A3, SEMA4B, LZTS3, MOB3B, VPS53, CCDC9, QRSL1, MAP3K8, ADGRF5, NEK2, VMAC, KRTDAP, TMEM79, RASSF10, ZFYVE1,
EMX1, TJP1, RUFY2, ZNF568, LPIN2, RBM19, EMP1, BTAF1, LMOD1, MUC13, EIF4E2, RRP9, SLC25A35, RBMS3, STARD10, PLEKHM2, JKAMP, SUPT5H, AVIL, PARG, DHRS7B, POLI, CHAMP1, OPA1, PA2G4,
MCHR1, CEP57L1, POLR3D, ABRAXAS1, TMEM170A, NUP54, PROSER2, GLB1, CLIC5, KANSL1, CAT, NAA16, SMG5, PPCS, SZRD1, CRLS1, WDR53, SH2B1, ZNF260, EDRF1, ADCK5, SMG7, ACKR1, IFT80, KBTBD3,
ZSWIM9, HLCS, NMB, A2M, FMO1, SH3PXD2A, MSRB2, CSF3R, CCDC61, MICAL2, DPY19L3, TAB3, BHMT, DTNB, PAN3, PROZ, ALDH3A2, GABPB2, F5, VPS9D1, EPHB3, ARIH1, RNF207, ZNF543, SPRED3,
SIRT6, RFTN2, CCDC200, ZFYVE26, PLXNB3, PHC3, ZMYM3, LHFPL6, TSNAX, PIH1D1, VPS52, METTL15, COX16, NMNAT1, FAT3, ARL6IP6, PIGQ, NKAPD1, PREB, PARP8, ZNF554, STRADA, ABLIM1, PURA, IL17RC,
PLTP, EXTL3, WNT2B, FAIM2, ZNF337, CHFR, ACADM, C19orf81, COL6A3, IGSF11, KRTAP19-1, SPG11, EYA1, PROP1, CCT4, KIAA0040, TRAV8-6, ATP5F1E, RFX3, KRT15, SLC35E2B, AMOTL1, MTARC2, ANK3, RTN4IP1,
WDR4, DUSP15, SMARCA2, USP3, ATP5PO, AGO1, THOC2, ZNF283, OR56A5, SMC1A, C1QBP, YIPF3, SGSM1, NUDT5, RGS9, PMPCA, KMT5A, SEMA6C, PACS2, ATP9B, MED10, CD2BP2, SRSF8, NELL1, SGSM2,
ZNF24, COMMD3, POLR3A, ZKSCAN8, AKT1, BCL7A, GPRIN2, NFKBIL1, NUP188, CIAO3, CRLF1, VWF, FBXO7, RACK1, SYMPK, KAT7, LYPLA1, SLC2A10, CFAP52, ZNRD2, PCK1, GPR135, CDIP1, TENT5B, GSX1,
PAIP1, VPS72, TFDP1, THADA, CA11, ANKRD40, IL5, DAZAP1, CCDC38, TIMM23, GPATCH1, LTBP2, CST9L, NACA, TFAP2C, DEPTOR, EZH1, C1orf105, GBA1, DCP1A, NUDT9, TUBA1A, SAMD12, GFRA3, PPP2R2B,
TSLP, TCTN3, GJD3, EIF2AK3, CRIPTO, RIPOR3, KLHL25, TRPV5, GREM2, PCSK6, ADAM23, IRAG2, ZNF526, ESRP1, SLC20A2, ZNF276, RNF217, OSTM1, DCAF11, HLA-DMA, ATP2C2, SDHAF3, CDCP2, TBC1D4, AKR1B15,
TTI2, PCM1, YIPF5, IFRD1, YJU2B, IL33, ANXA4, FAM110B, SCAMP3, COPA, PNPLA6, ZC2HC1C, TRNAU1AP, PNPT1, MDH1, CREBBP, RAF1, RDH10, ZFYVE9, DYNLT1, ZDHHC11, VGLL4, SZT2, PKNOX1, KPNA3
